Pathway: Signaling mediated by p38-alpha and p38-beta
Species: Mus musculus
Database: NCI-Nature Pathway Interaction Database, Enrichment Map gene sets
Note: members projected from human orthologs

Genes (33):
Atf2, Atf6, Cebpb, Creb1, Ddit3, Eif4e, Eif4ebp1, Elk4, Esr1, Gdi1, Hbp1, Hspb1, Jun, Krt8, Mapk11, Mapk14, Mapkapk2, Mapkapk3, Mapkapk5, Mef2a, Mef2c, Mitf, Mknk1, Nos2, Pla2g4a,
Ppargc1a, Ptgs2, Rab5a, Rps6ka4, Rps6ka5, Slc9a1, Trp53, Usf1
